Organism: Mus musculus
Source: miEAA, NPInter mature

microRNAs (3):
- mmu-miR-362-5p
- mmu-miR-409-3p
- mmu-miR-500-3p

microRNA set: NONMMUG027590
